Organism: Sus scrofa
Source: Gene Ontology annotations
Aspect: biological process
Evidence codes: IMP mutant phenotype

Genes annotated directly (2):
- SSTR2 (somatostatin receptor 2): involved in, IMP PMID:16543371
- SSTR3 (somatostatin receptor 3): involved in, IMP PMID:16543371

GO term: negative regulation of growth hormone secretion
Any process that decreases or stops the frequency, rate or extent of the regulated release of growth hormone from a cell.
Identifier: GO:0060125
Parent terms: is a regulation of growth hormone secretion; is a negative regulation of peptide hormone secretion
Regulates: negatively regulates growth hormone secretion
